Organism: Homo sapiens
Source: Harmonizome dataset Pathway Commons Protein-Protein Interactions
Set type: interacting protein
Association: protein-protein associations from low-throughput or high-throughput protein-protein interaction data
Measurement: association by data aggregation

Genes (794):
ABCF1, ABCF3, ACIN1, ACTB, ACTL6A, ACTR1A, ACTR2, ADNP, AFG2A, AFG2B, AHNAK, AKAP8, ALYREF, ANAPC1, ANAPC2, ANAPC7, ANLN, ANXA11, ANXA7, AP1B1, AP3B1, APBB1IP, API5, AQR, ARAP1,
ARCN1, ARF4, ARF5, ARFGEF2, ARFIP1, ARGLU1, ARHGEF1, ARHGEF2, ARID1A, ATF2, ATM, ATR, ATRIP, ATRX, AURKA, AURKB, BABAM1, BACH1, BARD1, BAZ1A, BCAS2, BCL7C, BCLAF1, BID, BLM,
BMI1, BRCA1, BRD2, BRD4, BRD7, BRD8, BRIX1, BTAF1, BUB1, BUB1B, BUB3, BZW1, BZW2, CAND1, CAPG, CAPZA1, CARD10, CBX8, CCNB1, CCNE1, CCNT1, CCT2, CCT3, CCT4, CCT5,
CCT6A, CCT7, CCT8, CDC16, CDC20, CDC23, CDC27, CDC5L, CDC73, CDK1, CDK12, CDK3, CDK9, CDKN2AIP, CHAMP1, CHD1L, CHD3, CHD4, CHD7, CHD8, CHEK1, CHEK2, CHERP, CKAP5, CLASP1,
CLINT1, CLP1, CNOT1, CNOT10, CNOT12, CNOT3, COPA, COPB1, COPB2, COPG1, COPG2, COPS3, COPS5, COPS6, CPNE3, CPSF1, CPSF2, CPSF3, CPSF4, CPSF7, CSE1L, CSK, CSNK2A1, CSNK2B, CSTF3,
CTNNA1, CTNND1, CTTN, CUL1, CWC15, DAXX, DCLRE1C, DCTN1, DCTN2, DDB1, DDX1, DDX17, DDX19A, DDX19B, DDX21, DDX23, DDX39A, DDX39B, DDX3X, DDX41, DDX42, DDX46, DDX47, DDX5, DDX6,
DEPDC7, DGKZ, DHX15, DHX8, DHX9, DIAPH1, DIAPH3, DIDO1, DIMT1, DMAP1, DNAJA1, DNAJC13, DNM1L, DNM2, DOCK1, DOCK2, DOCK5, DOCK8, DPF2, DRG1, DSP, DTYMK, DYNC1H1, DYNC1LI1, DYNC1LI2,
EBNA1BP2, ECT2, EDC4, EEF1A1, EEFSEC, EFTUD2, EHD1, EHD4, EHMT1, EIF2B4, EIF2D, EIF2S1, EIF2S2, EIF2S3, EIF3B, EIF3E, EIF3G, EIF3H, EIF3I, EIF3L, EIF4A1, EIF4A2, EIF4A3, EIF4G2, EIF5B,
ELAVL1, ELF2, ELP1, ENAH, EP300, EPB41L3, EPPK1, EPS8L2, ERAL1, ERCC1, ERCC6L, ESCO2, ETF1, ETV6, EWSR1, EXOC1, EXOC2, EXOC3, EXOC4, EXOC5, EXOC7, EXOSC10, EXOSC6, FAF1, FANCD2,
FANCI, FASN, FBL, FEN1, FERMT1, FHOD1, FIP1L1, FUBP1, FUS, FYTTD1, G3BP2, GAPDH, GATAD2A, GATAD2B, GCN1, GEMIN4, GEMIN6, GMPS, GNA14, GNAS, GNB3, GOLGB1, GPS2, GSDME, GSPT1,
GTF2I, GTF3C1, GTF3C2, GTF3C3, GTF3C4, GTF3C5, GTPBP1, GTPBP4, GULP1, H2AC4, H2AX, H2BC1, H2BC3, H3C2, H4C6, HAUS7, HBS1L, HDAC1, HDAC2, HDLBP, HELLS, HIC2, HIP1R, HIRA, HLF,
HLTF, HMGN5, HNRNPA0, HNRNPA1, HNRNPA2B1, HNRNPA3, HNRNPAB, HNRNPC, HNRNPD, HNRNPF, HNRNPH1, HNRNPK, HNRNPM, HNRNPR, HNRNPU, HSP90AA1, HSP90AB1, HSP90B1, HSPA12A, HSPA4, HSPA5, HSPA6, HSPA8, HSPB1, HSPD1,
HTATSF1, HUS1, HUWE1, IGF2BP1, IGF2BP2, IGF2BP3, IK, ILF2, ILF3, ILK, INTS1, INTS12, INTS13, INTS3, INTS6, INTS8, IPO5, IPO7, IPO9, IQGAP1, ITPK1, KANSL1, KAT5, KDM1A, KHDRBS1,
KIF11, KIF20B, KIF21A, KIF27, KIF2C, KIF4A, KIFBP, KMT2D, KNL1, KPNA1, KPNA2, KPNB1, KRI1, KRR1, KTI12, LAS1L, LDLRAP1, LENG9, LIG3, LIMS1, LMNA, LMO7, LRRC1, LRRC40, LRRC47,
LRWD1, LTV1, LUC7L2, MACF1, MAD1L1, MAGED2, MAGEE2, MAP2K2, MAP2K3, MAP2K4, MAP2K7, MAP7, MARK2, MATR3, MBD3, MCPH1, MDC1, MDM2, MDN1, MED12, MED12L, MED16, MED4, MELK, METTL13,
MLH1, MLKL, MORF4L1, MORF4L2, MOV10, MPP2, MRE11, MSH2, MSH6, MTA2, MTA3, MTREX, MVP, MYBBP1A, MYH9, MYO15B, NACC1, NAT10, NCAPD2, NCAPG, NCAPH, NCOR1, NCOR2, NDC80, NELFB,
NELFCD, NF1, NFIC, NFIL3, NFKB2, NIBAN2, NIPBL, NOLC1, NONO, NOP2, NPM1, NR2C2, NR2F2, NR2F6, NRG1, NSF, NSUN5, NUCLEOLIN, NUDC, NUDT21, NUF2, NUP107, NUP153, NUP155, NUP37,
NUP93, OGA, OLA1, ORC2, ORC3, OXSR1, PABPC1, PABPN1, PAK1, PAK4, PARP1, PARP2, PARP4, PARVA, PARVB, PAXIP1, PBRM1, PCBP1, PCBP2, PCF11, PCGF1, PCGF2, PCGF3, PCGF5, PCGF6,
PCNT, PDCD11, PDCD6IP, PDLIM7, PELO, PELP1, PFKM, PFKP, PHC2, PHGDH, PICALM, PIK3CB, PIK3R4, PKN2, PKP3, PLEC, PLK1, PLRG1, PNN, POGZ, POLD1, POLE, POLR1C, POLR1G, POLR2A,
POLR2E, POLR3D, POLR3E, PPAN, PPFIA1, PPM1D, PPP1CA, PPP1R10, PPP2R1A, PPP2R1B, PRCC, PRKAG1, PRKDC, PRP4K, PRPF19, PRPF3, PRPF40A, PRPF6, PRPF8, PSMC1, PSMC2, PSMC3, PSMC4, PSMC5, PSMC6,
PSMD1, PSMD11, PSMD12, PSMD13, PSMD2, PSMD3, PSTPIP2, PTBP1, PTBP2, PTBP3, PUF60, PUM1, PUM2, PUM3, PURA, PWP1, RACGAP1, RACK1, RAD1, RAD17, RAD18, RAD21, RAD50, RAD9A, RAE1,
RALY, RANBP2, RANGAP1, RAVER1, RBBP4, RBBP5, RBBP7, RBBP8, RBM10, RBM14, RBM15, RBM17, RBM39, RBM4, RBM45, RBM7, RBMX, RCOR1, RECQL5, RFC1, RFC2, RFC3, RFC4, RFC5, RFX1,
RFX5, RIF1, RING1, RIOK1, RNF130, RNF17, RNF2, RNF32-DT, RNF8, ROCK2, RPA1, RPA2, RPA3, RPL12, RPL13, RPL19, RPL22, RPL23A, RPL24, RPL3, RPL31, RPL36, RPL4, RPL7A, RPL8,
RPLP0, RPS13, RPS14, RPS18, RPS19, RPS25, RPS3, RPS6KA4, RPS6KB2, RRM2B, RTCB, RUVBL1, RUVBL2, RXRB, SART1, SCAF8, SCRIB, SCYL2, SEC23A, SEC23B, SEC24C, SEC31B, SEH1L, SENP3, SEPTIN7,
SEPTIN9, SETD2, SETX, SF3A1, SF3A2, SF3A3, SF3B1, SF3B2, SF3B3, SF3B4, SFI1, SFPQ, SHC1, SHOC2, SHROOM3, SIN3A, SIRT1, SKP2, SMARCA2, SMARCA5, SMARCAD1, SMARCB1, SMARCC1, SMARCC2, SMARCD1,
SMARCE1, SMC1A, SMC2, SMC3, SMC4, SMCHD1, SMN2, SNAPC4, SND1, SNRNP200, SNRNP40, SNRNP70, SNRPA, SNRPA1, SNRPB2, SNRPD1, SNRPD3, SNRPE, SNUPN, SNW1, SNX12, SNX2, SPAG9, SPEN, SPO11,
SPTAN1, SPTBN1, SQSTM1, SREK1, SRP19, SRP54, SRP68, SRP72, SRRM1, SRRM2, SRSF1, SRSF11, SRSF2, SRSF3, SRSF4, SRSF5, SRSF6, SRSF7, SSUH2, STAB1, STAG1, STAG2, STAT3, STAU1, STK24,
SUGT1, SUMO1, SUMO2, SUPT16H, SUPV3L1, SYMPK, SYNCRIP, TAF12, TAF15, TAF5L, TAF9, TANC2, TAOK1, TARDBP, TBL1XR1, TCP1, TERF1, TERF2, TERF2IP, THAP1, THOC1, THOC2, THRAP3, TIAL1, TLK1,
TLN1, TLN2, TMOD3, TMPO, TNFAIP2, TNPO1, TOPBP1, TOX4, TP53BP1, TPR, TPX2, TRAP1, TRIM21, TRIM28, TRIP12, TRIP13, TRMT1L, TRRAP, TRUB1, TSG101, TSR1, TTK, TUBA1C, TUBA3E, TUBA4A,
TUBB, TUBB1, TUBB3, TUBB4B, TUBG1, TUBGCP2, TUBGCP3, TUBGCP4, TUFM, TWF1, U2AF1, U2AF2, U2SURP, UBA5, UBC, UBE2A, UBE2B, UBE2D1, UBE2M, UBE2N, UBE2Q1, UBE2S, UBL4A, UBN1, UBR1,
UCHL5, UMPS, UNC45A, UPF1, UPF2, USO1, USP10, USP24, USP39, USP48, VASP, VIM, VPS33A, VPS33B, VPS36, VPS51, VRK1, WAPL, WDR18, WDR33, WDR5, WIZ, WRN, WRNIP1, XPO5,
XPO6, XRCC4, XRCC5, XRCC6, XRN2, YBX1, YBX3, YEATS4, YLPM1, YTHDC2, YWHAE, YY1, ZBTB7C, ZC3HC1, ZCCHC3, ZFR, ZNF326, ZNF638, ZNF717

Gene set: NBN
nibrin. Mutations in this gene are associated with Nijmegen breakage syndrome, an autosomal recessive chromosomal instability syndrome characterized by microcephaly, growth retardation, immunodeficiency, and cancer predisposition. The encoded protein is a member of the MRE11/RAD50 double-strand break repair complex which consists of 5 proteins. This gene product is thought to be involved in DNA double-strand break repair and DNA damage-induced checkpoint activation. [provided by RefSeq, Jul 2008] (NCBI Entrez Gene Database, 4683)
Link: http://www.ncbi.nlm.nih.gov/gene/4683
